sex chromosome
Homo sapiens, Harmonizome dataset COMPARTMENTS Curated Protein Localization Evidence Scores

A chromosome involved in sex determination. (Gene Ontology, GO_0000803)

Set type: cellular component
Association: protein-cellular component associations by integrating evidence from manual literature curation
Measurement: association by literature curation

Genes (23):
MACROH2A2, MACROH2A1, UBE2A, SUZ12, H2AC11, ATR, SIN3B, CDK2, SMCHD1, RING1, ESCO2, PCGF2, RNF2, SMARCC1, EED, PHC1, H2AX, MAEL, DMRTC2, SMARCB1, PBX4, UBE2B, RAD18
